Compounds and their targets, DGIdb
Organism: Homo sapiens
Each line gives the genes, then the name.

LNPEP (TTD) -> US10023583, Example 24
LNPEP (TTD) -> US10023583, Example 5
LNPEP (TTD) -> US10023583, Example 8
LNPEP (TTD) -> US10059720, Example 84
LNPEP (TTD) -> US10023583, Example 13
LNPEP (TTD) -> US10059720, Example 80
LNPEP (TTD) -> US10059720, Example 82
LNPEP (inhibitor; GuideToPharmacology) -> INHIBITOR 19 [PMID: 21476495]
LONP1 (inhibitor; GuideToPharmacology) -> COMPOUND 12D [PMID: 33821636]
LOXL2 (inhibitor; ChEMBL) -> PAT-1251
LOXL2 (inhibitor; ChEMBL, GuideToPharmacology, TTD) -> SIMTUZUMAB
LOXL2 (inhibitor; GuideToPharmacology); LOX (inhibitor; GuideToPharmacology) -> COMPOUND 21B [PMID: 31430136]
LOXL2 (inhibitor; GuideToPharmacology); LOX (inhibitor; GuideToPharmacology) -> CCT365623
LPA (TTD) -> MG-1102
LPAR1 (TTD); TYK2 (inhibitor; GuideToPharmacology) -> BMS-986202
LPAR1 (agonist; GuideToPharmacology) -> OLEOYL-THIOPHOSPHATE
LPAR1 (agonist; GuideToPharmacology) -> UCM-05194
LPAR1 (inhibitor; ChEMBL, GuideToPharmacology, TTD, TdgClinicalTrial) -> BMS-986020
LPAR1 (inhibitor; GuideToPharmacology) -> AM095
LPAR1 (inhibitor; GuideToPharmacology) -> SYN-BRP-LPA
LPAR1 (inhibitor; GuideToPharmacology) -> BRP-LPA
LPAR1 (inhibitor; GuideToPharmacology) -> BMS-986278
LPAR1 (inhibitor; GuideToPharmacology) -> ONO-7300243
LPAR1 (inhibitor; GuideToPharmacology) -> ANTI-BRP-LPA
LPAR1 (inhibitor; GuideToPharmacology) -> ONO-9780307
LPAR1 (inhibitor; GuideToPharmacology) -> ONO-9910539
LPAR1 (inhibitor; GuideToPharmacology) -> ONO-3080573
LPAR1 (inhibitor; GuideToPharmacology); LPAR3 (inhibitor; GuideToPharmacology) -> VPC32183
LPAR1 (inhibitor; GuideToPharmacology, TTD); LPAR3 (TTD) -> SAR100842
LPAR2 (agonist; GuideToPharmacology) -> GRI977143
LPAR2 (agonist; GuideToPharmacology) -> RADIOPROTECTIN-1
LPAR2 (agonist; GuideToPharmacology) -> DECYL DIHYDROGEN PHOSPHATE
LPAR2 (inhibitor; GuideToPharmacology) -> UCM-14216
LPAR3 (DTC) -> NSC-255523
LPAR3 (agonist; GuideToPharmacology) -> OMPT
LPAR3 (agonist; GuideToPharmacology) -> α-FLUOROMETHYLENEPHOSPHONATE
LPAR3 (agonist; GuideToPharmacology); LPAR1 (agonist; GuideToPharmacology) -> ALKYL OMPT
LPAR3 (agonist; GuideToPharmacology); LPAR2 (agonist; GuideToPharmacology); LPAR1 (agonist; GuideToPharmacology) -> CPY
LPAR3 (inhibitor; GuideToPharmacology); LPAR1 (inhibitor; GuideToPharmacology) -> VPC32179
LPAR3 (inhibitor; GuideToPharmacology); LPAR2 (agonist; GuideToPharmacology) -> DODECYLPHOSPHATE
